Set: hsa-miR-138
Species: Homo sapiens
Database: Harmonizome dataset TargetScan Predicted Nonconserved microRNA Targets
Link: http://www.targetscan.org/cgi-bin/targetscan/vert_70/targetscan.cgi?mirg=hsa-miR-138
Set type: microRNA
Association: target gene-microRNA associations predicted using nonconserved miRNA seed sequences
Measurement: association by computational motif search

Genes (346):
WWC1 CSRP2 MTRFR CENPN MED29 CD274 COQ9 DMKN SACK1D PCDH18 S100A2 TNK1 TNFAIP8 CA3 SLAMF6 RAD51D LPAR4 C7orf33 CALHM5 NOS3 WFDC10A COG7 SLC35E2A DNAH12 NAPG
APOBEC3A KCP APOBEC3B APOBEC3G ZNF354C MDM2 SLC60A1 FOXC1 G6PD WDR4 OSTM1 MTNR1B VPS53 MICB LSM1 MAPDA GTF3C3 FAAH2 NCF4 BLVRA SIGLEC11 UIMC1 ZSCAN18 BEST1 SP100
CARINH KDR SLC24A2 CPED1 CHURC1 MYH15 GJA3 TMEM182 MRM3 VCY1B CHST7 TP63 FFAR4 UCN2 TMEM74 LGALS12 VCY CEP55 TTLL5 ZNF510 SAE1 CNPY4 AKT3 DDX11 ZNF483
SERPINA5 MRPS23 NSMCE2 STX8 PLIN4 RNF8 HHIPL1 TTLL2 ZKSCAN3 TRAF5 ATP8B3 GPR171 LYPD5 CSF3R TWIST2 POLR1A VIT WWOX CDT1 SLC17A1 USP18 DRC3 PWWP2A CHST4 MS4A2
RPA1 RIMBP3 CACNA1S FGD3 DVL2 RARRES1 TNFSF10 RSPO2 VAC14 RABL2A ZNF705D SORCS2 ARL8A MC1R GAMT VMAC RIMBP3B TM7SF2 RIMBP3C TMEM143 ME2 RUFY4 CPSF1 ZDHHC3 CCDC51
DIO1 PBLD TERT C1orf226 CCDC107 C11orf21 NDN BPNT1 PGAP2 MUSTN1 ATRIP ZNF705A PDPN FAM120AOS OPRM1 STIMATE-MUSTN1 MPST YEATS2 SLC22A5 ULBP1 FRMD7 GREB1 STPG4 RFC5 CABP2
LRRFIP1 SORBS2 FADS3 LIX1 XKR6 ZFYVE28 TRIM47 ZNF672 DIPK2B SLC25A10 HSF5 LRSAM1 ANGPT2 ATP11AUN ADGRA2 MSANTD2 SNX19 GPR85 C17orf100 DYNLT3 CRB2 ZNF208 FES TESMIN SCG3
ANO9 NAT16 ANGPTL2 ATF1 CHLSN UPK3B ZDHHC19 FTO LOC100533997 FMOD ARPIN MED21 ZNF446 FARP2 SAXO6 TNFRSF1A MAGEA5P LRRC57 MYO5C SLAMF8 YBX2 ANGPTL7 SLC2A10 ELP5 PDGFC
CHST11 SMIM13 ACAD8 LENEP RASL12 FNDC8 TTC28 RALY ZNF470 PLEKHA5 GPD1 GLT1D1 ACP7 PTPRJ NUBP2 TMEM154 MUC6 STK40 RPTOR BAIAP2 SLC38A12 RP2 ZNF407 SHISA4 STAU1
SLC35F1 CLDN19 SURF4 MRGPRF REM2 COL14A1 OTULIN NKAIN1 HEYL S100A1 F7 CSNK1A1L RHBDD1 ADORA2A TMEM43 MYO3A THOC5 CFAP65 PDCD1 STXBP6 F2RL3 PCBP4 OPALIN NPLOC4 VEGFD
VSIR ZNF607 PATE1 VIPR1 IQCK NOTUM ZPLD1 FGF6 SFXN2 DLX4 SLC39A11 MACC1 CASP7 RBM38 SLC25A47 GTPBP1 ENOX2 ZNF624 SNAP29 HAP1 BAZ2A ZNF35 SLC35C1 TRABD FFAR2
NXF2B BMP1 NXF2 TMEM97 CCDC3 ECE1 FOXL2NB IL6R XYLT2 ARMCX2 KLRK1 KLRC4-KLRK1 BCAP29 CHRNA3 GPR156 USP33 PHB1 RPIA KAZN RET MBTPS2 RBM22 RWDD2B ERLEC1 ATF3
CCT5 HSDL2 CHMP1A XPR1 SULF2 PCSK4 CSTA CDK14 ARL2BP PPP3R2 KCNC4 CYBB ERCC4 EHD3 HINFP SHISA5 FCER1G VMA12 GPR143 STK33 DUSP6 MYD88 SYT12 GALNT6 ZNF3
SLC25A15 CHRDL1 MRPL42 MIA3 WEE1 SACM1L CD7 SOX8 DHX16 FAM124A RAVER1 EZH1 GDAP1 RTL4 TIPE1 NPL CRHR1 ARF1 ANKRD18A DVL3 UBOX5
